Disseminated intravascular coagulation
Homo sapiens, Human Phenotype Ontology gene annotations

Disseminated intravascular coagulation is characterized by the widespread activation of coagulation, which results in the intravascular formation of fibrin and ultimately thrombotic occlusion of small and midsize vessels.

Identifier: HP:0005521
Parent terms: is a Abnormal thrombosis
Child terms with annotated genes: Chronic disseminated intravascular coagulation (1)

Genes with this phenotype in their diseases (29):
- CFH (complement factor H): HELLP syndrome (ORPHA:244242, occasional)
- IRF2BP2 (interferon regulatory factor 2 binding protein 2): Acute promyelocytic leukemia (ORPHA:520, frequent)
- RYR1 (ryanodine receptor 1): Exercise-induced malignant hyperthermia (ORPHA:466650, very rare)
- LIPA (lipase A, lysosomal acid type): lysosomal acid lipase deficiency (OMIM:278000, 1/1)
- ZBTB16 (zinc finger and BTB domain containing 16): Acute promyelocytic leukemia (ORPHA:520, frequent)
- SERPIND1 (serpin family D member 1): heparin cofactor 2 deficiency (OMIM:612356)
- MT-CO3 (mitochondrially encoded cytochrome c oxidase III): Genetic recurrent myoglobinuria (ORPHA:99845, very rare)
- TBL1XR1 (TBL1X/Y related 1): Acute promyelocytic leukemia (ORPHA:520, frequent)
- FIP1L1 (factor interacting with PAPOLA and CPSF1): Acute promyelocytic leukemia (ORPHA:520, frequent)
- PRKAR1A (protein kinase cAMP-dependent type I regulatory subunit alpha): Acute promyelocytic leukemia (ORPHA:520, frequent)
- NUMA1 (nuclear mitotic apparatus protein 1): Acute promyelocytic leukemia (ORPHA:520, frequent)
- PROS1 (protein S): thrombophilia due to protein S deficiency, autosomal recessive (OMIM:614514, 1/1)
- STAT5B (signal transducer and activator of transcription 5B): Acute promyelocytic leukemia (ORPHA:520, frequent)
- MT-CO1 (mitochondrially encoded cytochrome c oxidase I): Genetic recurrent myoglobinuria (ORPHA:99845, very rare)
- STAT3 (signal transducer and activator of transcription 3): Acute promyelocytic leukemia (ORPHA:520, frequent)
- CFI (complement factor I): HELLP syndrome (ORPHA:244242, occasional)
- NABP1 (nucleic acid binding protein 1): Acute promyelocytic leukemia (ORPHA:520, frequent)
- HELLPAR (HELLP associated long non-coding RNA): HELLP syndrome (ORPHA:244242, occasional)
- BCOR (BCL6 corepressor): Acute promyelocytic leukemia (ORPHA:520, frequent)
- CD46 (CD46 molecule): HELLP syndrome (ORPHA:244242, occasional)
- RARA (retinoic acid receptor alpha): Acute promyelocytic leukemia (ORPHA:520, frequent)
- PML (PML nuclear body scaffold): Acute promyelocytic leukemia (ORPHA:520, frequent)
- LPIN1 (lipin 1): Genetic recurrent myoglobinuria (ORPHA:99845, very rare)
- NPM1 (nucleophosmin 1): Acute promyelocytic leukemia (ORPHA:520, frequent)
- IL6ST (interleukin 6 cytokine family signal transducer): Stuve-Wiedemann syndrome 2 (OMIM:619751, 1/6)
- NFS1 (NFS1 cysteine desulfurase): combined oxidative phosphorylation deficiency 52 (OMIM:619386, 4/5)
- NLRC4 (NLR family CARD domain containing 4): periodic fever-infantile enterocolitis-autoinflammatory syndrome (OMIM:616050, 1/3)
- RASA1 (RAS p21 protein activator 1): Parkes Weber syndrome (ORPHA:90307, occasional)
- OBSCN (obscurin, cytoskeletal calmodulin and titin-interacting RhoGEF): Genetic recurrent myoglobinuria (ORPHA:99845, very rare)

Further genes annotated to more specific terms (1):
GNA14
